Organism: Homo sapiens
Source: Harmonizome dataset COMPARTMENTS Text-mining Protein Localization Evidence Scores
Set type: cellular component
Association: protein-cellular component associations from automated text-mining of biomedical literature
Measurement: association by text-mining

Genes (853):
DLD OGDH DECR1 SDHB CS NDUFA1 CAT PDHX SDHA SDHD ACO2 SOD2 MDH1 MDH2 NDUFA5 SDHC DLST CRYZ NDUFS3 IDH2 NDUFS4 FES UQCRC2 NDUFS7 NOX4
SDHAF1 TKT PC GLDC UQCRFS1 NDUFS2 PDHA1 GPX5 NDUFA13 GPX1 COXFA4 GSR NDUFB6 GPX4 NDUFS8 CDSN TXN UQCRB DHX9 MIR210 CASP3 SDHAF2 ATP5PO LIPT1 UQCRQ
SAMHD1 UQCR10 DLAT NDUFA9 INS BCS1L HIF1A NDUFV2 DHODH ADH5 CLEC3A GLRX NDUFS1 CLEC2B CLEC10A CYC1 COQ2 NDUFAB1 TTC19 AIFM1 NDUFA12 NOX1 ETFB ACAD9 SHMT1
PDP2 NDUFV1 MMD CPSF4 MGAM ISCU AMT CYBA UQCRC1 ACSS2 LYRM7 NDUFA6 COQ6 DHTKD1 GPR162 PFKM MPV17 EIF4G2 GCSH PDHB NDUFAF1 MTG1 RASSF1 SP100 TFAM
SIRT3 SELENOS COQ8A SHMT2 NARS1 CYBB NDUFAF2 PRDX5 TFEC NDUFA11 AKT1 SLC19A2 BOLA3 COQ9 LIAS SLC52A1 PPARG SH3TC2 COX4I1 LDHA GAPDH NQO1 APOE CARTPT SLC5A3
DUOX2 SLC22A4 NOX5 PGLS ATP5F1A MTR GDAP1 TMEM70 PARK7 NDUFA2 ACSM1 FXN GRHPR GOT2 NUBPL NDUFS6 STOML2 NOX3 NFU1 PDP1 TNF NDUFB4 GLRXP3 ATP12A ATP4A
MT-ATP8 FH ACSF2 MRPL40 COX6B1 PDHA2 NDUFA7 DUOX1 RRM1 KYAT1 SEPHS1 BFSP2 NOXO1 NOS3 MXD3 DNAH8 NOXA1 SLC19A3 DHDH NCF1 AARS2 QTRT1 PLIN5 HTR2A RAC1
RAC3 RRM2 LRCH4 ARPP21 GOT1 FASN HSPD1 NBL1 PDSS2 NIT1 TYMS NCF1C COX5A NCF2 GLRX5 ZDHHC8 MIPEP PPP1R14A HMBS RAC2 NKX2-5 ITCH LIPM PPARA SERPINB3
SDS ATIC NR3C2 RRM2B YJU2B GCG COQ3 NOC2L PDK4 ATP5PD UCP2 BTD AGK POLG FICD MRPL49 SMAD4 IMPA1 UBR5 ERI1 PRODH SIRT1 NOL9 CEBPZ LRRK2
PLEKHM3 COX4I2 PDK2 APOH COX10 ASPRV1 NDUFAF4 NDUFA10 CD4 HESX1 DUOXA2 PDGFRA NPTX2 UCP3 TH DOHH NDUFAF6 HK1 SLC25A27 NDUFB11 MAOB LSM14A DUOXA1 BCKDK NDUFAF5
ACO1 SUCLA2 COX5B PPIF CYCS RBSN MTERF1 CASP9 LIPT2 SURF1 NDUFAF3 TAS1R1 OASL YME1L1 NDUFAF7 HRNR CPA1 NCF4 HADHB AFG3L2 UPF2 HTT KRT86 GRP HADH
RCC1 ESR2 NDUFA8 ITM2B IMMT PKLR ALB COX6A1 OXCT1 PKM ETFDH NDUFV3 SLC25A51 PTCD2 NDUFB3 PLA2G15 LDHAL6A NDUFS5 BDH1 ASPN HAO1 PPARGC1A MSRA TRIM63 RUNX1T1
HAO2 JUN COX6C ELAVL3 NNMT MFN2 XDH ALAS2 KCNA5 GCDH ATP5MG P4HB GPD1L ALDH5A1 EDN1 NDUFB5 NDUFB7 MMUT BAX CTH COX7A1 NAA10 SRC PNPLA2 PARPBP
FIRRM PXDN PSMA8 SUOX UBE2D4 GLRX2 NDUFC2 CELSR3 TPI1 CIAPIN1 MTHFS CPA2 ECSIT ALAS1 UBE2E1 TMEM126B KIRREL3 ITGA2 THTPA ANO1 SETD2 DCTD TDH IDH3B NDUFB8
HOXA10 YWHAZ BLVRB PMPCB IBA57 UBE2T SLC52A3 LATS1 CCL16 PDC SLC25A16 ATR UBC SCO1 IFNB1 CREB1 DTYMK PHB1 RTN4IP1 UBE2L3 ACBD6 AGXT PHGDH RPS27A GFM1
RPL30 PAPSS1 NDUFB10 SLC2A1 UBE2E3 CCN1 RPS11 UBE2C KIT UBB PPP1R1A PIPOX KIR2DL3 CPT1A RAP1A PSMA4 ACTBL2 RIPK4 COLEC12 SDSL MTHFR GSTM1 CRAT NAT1 CD79A
COXFA4L2 LHX2 KIR2DL1 PCK2 GZMA UBE2A TRO TUFM PINK1 FDX1 UQCC3 NDUFB9 NAT2 AADAT CFL1 MTHFD1L CYP20A1 COQ5 HDAC8 TNFRSF1A TALDO1 GADD45A CYB5A HIBCH ROMO1
STAT3 ADO ERCC8 HMOX1 FOXO1 MRPS27 H1-5 MSX1 RUBCN ATP6AP2 TRPM3 ALDH1L2 ACSS3 LHFPL5 RIPK1 ALDH1L1 TENT4A DBT CD1D KIRREL1 SERP2 MIR27B PPM1K H2BC10 H2BC8
H2BC6 MTFMT FBLN5 SARDH CD99 IGLL5 SLC25A1 MPO TNFRSF11A UBE2I HK2 CCL8 UQCR11 LBR RIC8A JDP2 FTO MTOR DAOA HPRT1 UBE2G2 MAPK3 SCO2 EIF5A ANKK1
TP53 BDNF METAP1 NNT B2M TEAD2 HIBADH TXNRD1 ACAA2 MMP12 SIRT7 NME3 FOXRED1 ZDHHC23 CDH22 PYGB ACLY PRDX6 PYGL TAFAZZIN CANX NDUFC1 TUBB6 PYGM METTL13
SLC25A11 ELOVL7 PTEN ESRRA TYRO3 TIMMDC1 NME4 CHL1 COX6A2 ATP6V1D GPD2 PROK2 PATZ1 SOX13 LYVE1 CCDC62 NDUFA3 ARHGDIA COX7C BHMT COX6CP4 DAO SPG7 NBPF1 MTSS1
TWNK FCF1 VCP LCLAT1 SIAH2 HMGCL ATP5F1B PIK3R4 CYP2B6 CISD1 CPLX1 PFKL RPF1 ADAMTS2 WFDC2 ACE UQCRH MTRFR METAP2 GATB ACSS1 RET TXNDC12 PIGR ACADS
PTCD3 PTCD1 ROS1 PRG4 ACTB SAR1A PTBP1 EFS TPT1 PCBD1 RAPH1 ALDH6A1 DAND5 UBE2D2 WDFY2 HACE1 IRF8 IFITM3 ATP5IF1 PDGFB WNT10A UBE2N RAP2B DHX32 FDXR
SIRT4 ACTG1 SIRT5 ARF3 NRF1 CARD9 ATP6V1A RAB1B SLC25A19 UPF1 UCN ISCA1 FTH1 TGM2 HACL2 HFE PSMA3 SNRNP40 UVRAG SUCLG1 PPP4R3B ARHGAP25 ETFA GLS AP1M2
CYTH3 SIRT6 AKAP4 G6PD ME3 AP2M1 RASA1 NFE2L2 FBXO44 MAOA EGLN1 CPT2 NME2 RGMA FTL SIRT2 ACRBP PPP4R3A FSD1 HTRA1 PON2 DHRS4 SEMA3D FGD1 HADHA
PANK1 ELANE CD40LG GLS2 GPR17 GOLGA5 IL1B IGKV1-17 AARS1 CDC42 ABAT ERP29 BIRC2 GSTA4 TIMM23 CUTA BTNL9 SLC60A2 PSMA6 EMP2 PLIN1 REV1 PGS1 CDKL5 DHRS2
GDAP1L1 SDHAF3 COQ4 ATP6V1H MECP2 LRBA PROS1 THRB CLPP SLC25A12 ALDH2 BCL2L1 GLUL PSG1 BCL2 SRP54 LIPE REV3L PTPN11 NHERF4 GTF3C1 LRG1 SPAG11A STK11 NRBF2
PLIN2 MT1B PSMA5 GCGR PDZD2 KLF13 GCK MARCHF9 PPP3R2 MICA HSPA4 HLA-C MAPK13 THRSP CDH23 FAM162A MAP2K3 MTRF1L GSTA3 GSTA2 CYP26A1 IGF1 GSTA1 MRPS16 ATP7B
DDC RPS3 COX8A SLC49A4 BECN1 SPAG11B ABCB7 CASP8 FETUB UST LAP3 COX15 GPR176 IL12A NGB MYL11 SNRK KCNK13 IRS1 SLC6A19 VHL FECH DYRK1A TRPM7 ACAT1
BAALC IKZF3 ELAC2 TXNDC5 MTRF1 NDE1 LDHB BCKDHB DOK4 IL17F PTH PDSS1 NFS1 KLK15 BCKDHA PRSS3 XCR1 DNM1L PAOX OXA1L NHERF2 NEK4 OPA1 PIK3C3 DDN
PLOD1 TRPA1 PARP1 UCP1 CHKB COX7B PSPH RFC2 PIR UBE2K WAPL PRDX2 ATG14 HSPB1 ALPG C1QBP PTPRD VEGFA ALPL GPX3 PSMA1 ALPP CHCHD4 RPF2 EI24
G6PC1 DHFR ACADVL CYP2D7 LIN9 BCAT2 PBX1 HIF3A PTPN12 HFM1 TST GNPTAB TOMM20 AGTR1 GPX7 TXNRD2 GCH1 SRSF5 PCK1 CD86 VARS1 ZNF79 CRTC3 MPIG6B TXN2
P2RX2 TRADD ELP1 IL17RA UBE2S BCAT1 CYP2D6 GYPA PPIA SPATA21 GATA4 TGFB1 LST1 SMAD3 ATP5MC3 MARS2 STAT1 ISCA2 STEAP1 GUSB UTS2 SLC5A8 LDHAL6B GNB1 NEFL
EIF2AK3 C1QTNF5 IGF1R CHAC1 SPTA1 MEF2D SLC6A7 CLCN3 TBP XCL1 FCGR1A ANXA5 HSPA8 AVPR2 TLR4 MAPK8 FBXO17 NUDT5 GATA6 CALR RCHY1 UBE3A ASL ATF4 ATP5F1E
MAPK14 CCL2 CEL

Gene set: oxidoreductase complex
Any protein complex that possesses oxidoreductase activity. (Gene Ontology, GO_1990204)
